Organism: Homo sapiens
Source: RegNetwork

Targets (13):
- AGR2 (anterior gradient 2, protein disulphide isomerase family member)
- AR (androgen receptor)
- E2F1 (E2F transcription factor 1)
- ERBB3 (erb-b2 receptor tyrosine kinase 3)
- EXOSC5 (exosome component 5)
- HDAC2 (histone deacetylase 2)
- KLK3 (kallikrein related peptidase 3)
- PRKCA (protein kinase C alpha)
- PRKCB (protein kinase C beta)
- PRKCG (protein kinase C gamma)
- RB1 (RB transcriptional corepressor 1)
- SIN3A (SIN3 transcription regulator family member A)
- SUMO4 (small ubiquitin like modifier 4)

Regulator: PA2G4 (proliferation-associated 2G4)
